Organism: Homo sapiens
Source: Gene Ontology annotations
Aspect: biological process
Evidence codes: IDA direct assay; IMP mutant phenotype

Genes annotated directly (3):
- METTL21A (methyltransferase 21A, HSPA lysine): involved in, IDA PMID:23921388
- PDCD5 (programmed cell death 5): involved in, IMP (has input TUBB) PMID:24375412
- PDCL3 (phosducin like 3): involved in, IMP PMID:17429077

Further genes annotated to more specific terms (3):
HDAC4 BAG5 SNRNP70

GO term: negative regulation of protein folding
Any process that stops, prevents or reduces the frequency, rate or extent of protein folding.
Identifier: GO:1903333
Synonyms: down regulation of protein folding; down-regulation of protein folding; downregulation of protein folding
Parent terms: is a negative regulation of cellular process; is a regulation of protein folding
Regulates: negatively regulates protein folding
Child terms with annotated genes: negative regulation of protein refolding (3)
